Organism: Homo sapiens
Source: miEAA, miRWalk GO mature

microRNAs (32):
- hsa-miR-1229-3p
- hsa-miR-124-3p
- hsa-miR-125a-5p
- hsa-miR-125b-5p
- hsa-miR-1260b
- hsa-miR-141-3p
- hsa-miR-145-5p
- hsa-miR-155-5p
- hsa-miR-15b-5p
- hsa-miR-186-5p
- hsa-miR-192-5p
- hsa-miR-193b-3p
- hsa-miR-200a-3p
- hsa-miR-203a-3p
- hsa-miR-221-3p
- hsa-miR-24-3p
- hsa-miR-29a-3p
- hsa-mir-31
- hsa-miR-320a-3p
- hsa-miR-324-3p
- hsa-miR-324-5p
- hsa-miR-340-5p
- hsa-miR-346
- hsa-miR-423-3p
- hsa-miR-484
- hsa-miR-519a-3p
- hsa-miR-519b-3p
- hsa-miR-519c-3p
- hsa-miR-548a-3p
- hsa-miR-615-3p
- hsa-miR-93-3p
- hsa-miR-93-5p

microRNA set: GO0070935 3 utr mediated mrna stabilization
